Set: TG(18:1(9Z)/20:4(8Z,11Z,14Z,17Z)/22:5(4Z,7Z,10Z,13Z,16Z))
Species: Homo sapiens
Database: Harmonizome dataset HMDB Metabolites of Enzymes
Link: http://www.hmdb.ca/metabolites/HMDB50213
Set type: metabolite
Association: protein-metabolite associations by manual literature curation
Measurement: association by literature curation

Genes (34):
- APOA4 (apolipoprotein A4)
- APOA1 (apolipoprotein A1)
- LIPG (lipase G, endothelial type)
- APOE (apolipoprotein E)
- MOGAT2 (monoacylglycerol O-acyltransferase 2)
- PNLIPRP2 (pancreatic lipase related protein 2 (gene/pseudogene))
- CETP (cholesteryl ester transfer protein)
- CPT1B (carnitine palmitoyltransferase 1B)
- PLB1 (phospholipase B1)
- PNPLA4 (patatin like domain 4, phospholipase and triacylglycerol lipase)
- P4HB (prolyl 4-hydroxylase subunit beta)
- SLC27A1 (solute carrier family 27 member 1)
- PNPLA3 (patatin like domain 3, 1-acylglycerol-3-phosphate O-acyltransferase)
- MTTP (microsomal triglyceride transfer protein)
- CPT2 (carnitine palmitoyltransferase 2)
- CEL (carboxyl ester lipase)
- CD36 (CD36 molecule (CD36 blood group))
- CES1 (carboxylesterase 1)
- PNLIP (pancreatic lipase)
- DGAT1 (diacylglycerol O-acyltransferase 1)
- MGLL (monoglyceride lipase)
- MOGAT3 (monoacylglycerol O-acyltransferase 3)
- LIPF (lipase F, gastric type)
- CPT1A (carnitine palmitoyltransferase 1A)
- APOB (apolipoprotein B)
- LPL (lipoprotein lipase)
- PNLIPRP1 (pancreatic lipase related protein 1)
- DGAT2 (diacylglycerol O-acyltransferase 2)
- APOA5 (apolipoprotein A5)
- LIPC (lipase C, hepatic type)
- LIPA (lipase A, lysosomal acid type)
- MOGAT1 (monoacylglycerol O-acyltransferase 1)
- APOC3 (apolipoprotein C3)
- LIPE (lipase E, hormone sensitive type)
